Gene list: KEGG_MEDICUS_REFERENCE_NRCAM_INTERACTIONS
Species: Homo sapiens
Database: MSigDB 2026.2.Hs, KEGG MEDICUS pathways
Description: Pathway Definition from KEGG: (NRCAM,NFASC,CNTN1/2,GLDN) == NRCAM -> (ANK2/3+SPTAN1+SPTBN),(EZR+ACTB,ACTG1),KCNQ2/3. NrCAM interactions. Pathway ID: N01933. Pathway type: Reference. Pathway class: nt06546 IgSF CAM signaling.
Exact source: N01933

Members (17):
CNTN1, GLDN, SPTBN4, SPTBN1, ANK2, SPTBN2, EZR, NFASC, ACTG1, CNTN2, ACTB, NRCAM, KCNQ2, SPTBN5, ANK3, KCNQ3, SPTAN1
